Organism: Homo sapiens
Source: Enrichr library Virus-Host PPI P-HIPSTer 2020
Set type: human proteins that interact, or are predicted to interact, with a virus or viral protein
Resource: http://phipster.org/

Genes (40):
BAG3, CD8A, TERF2, YWHAQ, FN1, B2M, SUMO2, BRCA1, YWHAB, DHX9, MAVS, DNAJC14, YWHAG, RBL2, GRB2, ITGA4, HSPA4, VCP, CSNK2A1, TARS1, STAT3, ATM, DDX3X, SRC, TERF1,
STAT1, YWHAH, TICAM1, ELAVL1, RBL1, NPM1, SFN, APP, VARS1, RB1, EP300, SQSTM1, YWHAZ, LILRB1, YWHAE

Gene set: Hepacivirus C NS3 protease/helicase
